Disease: Bone marrow failure syndrome 2
Species: Homo sapiens
Database: DisGeNET, curated associations
UMLS: C3810350
Class: Disease or Syndrome

Associated genes (4):
- ERCC6L2 (ERCC excision repair 6 like 2): score 0.70; CTD, GENOMICS_ENGLAND, ORPHANET; 2 papers
- CSF2 (colony stimulating factor 2): score 0.30; CTD; 1 papers
- SRP72 (signal recognition particle 72): score 0.30; CTD; 0 papers
- DNAJC21 (DnaJ heat shock protein family (Hsp40) member C21): score 0.30; CTD; 0 papers
